PIGH (Homo sapiens): relations recorded in curated interaction databases

PIGH interacts with AAAS (BioGRID) [PMID 33961781]; ABCA2 (BioGRID) [PMID 33961781]; ABCC10 (BioGRID) [PMID 33961781]; ABCC2 (BioGRID) [PMID 33961781]; ABCC4 (BioGRID) [PMID 33961781]; ACVR1B (BioGRID) [PMID 33961781]; ACVR2A (BioGRID) [PMID 33961781]; ADCY3 (BioGRID) [PMID 33961781]; ADCY7 (BioGRID) [PMID 33961781]; AKAP11 (BioGRID) [PMID 33961781]; AMFR (BioGRID) [PMID 33961781]; ANKLE2 (BioGRID) [PMID 33961781]; ANO6 (BioGRID) [PMID 33961781]; ARSL (BioGRID) [PMID 33961781]; ATF6 (BioGRID) [PMID 33961781]; ATF6B (BioGRID) [PMID 33961781]; ATG9A (BioGRID) [PMID 33961781]; ATP11A (BioGRID) [PMID 33961781]; ATP13A1 (BioGRID) [PMID 33961781]; ATP13A2 (BioGRID) [PMID 33961781]; ATP13A3 (BioGRID) [PMID 33961781]; ATP2A3 (BioGRID) [PMID 33961781]; ATP2C1 (BioGRID) [PMID 33961781]; AXL (BioGRID) [PMID 33961781]; BMPR1A (BioGRID) [PMID 33961781].
PIGH interacts with BNIP1 (BioGRID) [PMID 33961781]; C1orf43 (BioGRID) [PMID 33961781]; C2CD2 (BioGRID) [PMID 33961781]; CAMK2B (BioGRID) [PMID 33961781]; CANT1 (BioGRID) [PMID 33961781]; CARD9 (BioGRID) [PMID 33961781]; CDKAL1 (BioGRID) [PMID 33961781]; CIB1 (BioGRID) [PMID 33961781]; CLCN2 (BioGRID) [PMID 33961781]; CLCN3 (BioGRID) [PMID 33961781]; COX4I1 (BioGRID) [PMID 33961781]; CRACR2A (BioGRID) [PMID 33961781]; CYP2S1 (BioGRID) [PMID 33961781]; CYP4F22 (BioGRID) [PMID 33961781]; CYP51A1 (BioGRID) [PMID 33961781]; DCAKD (BioGRID) [PMID 33961781]; DDX39A (BioGRID) [PMID 32393512]; DHCR24 (BioGRID) [PMID 33961781]; DHFR (BioGRID) [PMID 33961781]; DHRS3 (BioGRID) [PMID 33961781]; DHRS7 (BioGRID) [PMID 33961781]; DNAJB12 (BioGRID) [PMID 33961781]; DNAJC11 (BioGRID) [PMID 33961781]; DNAJC13 (BioGRID) [PMID 33961781]; DPM2 (IntAct) [PMID 10944123].
PIGH interacts with DPY19L1 (BioGRID) [PMID 33961781]; EPHX1 (BioGRID) [PMID 33961781]; ERBB2 (BioGRID) [PMID 33961781]; ESYT1 (BioGRID) [PMID 33961781]; FAAH (BioGRID) [PMID 33961781]; FAF2 (BioGRID) [PMID 33961781]; FKBP8 (BioGRID) [PMID 33961781]; FNDC3B (BioGRID) [PMID 33961781]; FRMD5 (BioGRID) [PMID 33961781]; GHDC (BioGRID) [PMID 33961781]; GOLGA2 (BioGRID) [PMID 33961781]; GRAMD1A (BioGRID) [PMID 33961781]; HMGCR (BioGRID) [PMID 33961781]; IFITM1 (BioGRID) [PMID 33961781]; IL18RAP (IntAct/BioGRID) [PMID 28514442, 33961781]; ILVBL (BioGRID) [PMID 33961781]; ITPR3 (BioGRID) [PMID 33961781]; ITPRIPL2 (BioGRID) [PMID 33961781]; KCNH2 (BioGRID) [PMID 33961781]; LEMD3 (BioGRID) [PMID 33961781]; LRRC8E (BioGRID) [PMID 33961781]; MAN1B1 (BioGRID) [PMID 33961781]; MINDY1 (BioGRID) [PMID 33961781]; MMGT1 (BioGRID) [PMID 33961781]; MTMR4 (BioGRID) [PMID 33961781].
PIGH interacts with MYOF (BioGRID) [PMID 33961781]; MZB1 (BioGRID) [PMID 33961781]; NCLN (BioGRID) [PMID 33961781]; NDC1 (BioGRID) [PMID 33961781]; NDFIP1 (BioGRID) [PMID 33961781]; NOTCH2 (BioGRID) [PMID 33961781]; OSBP (BioGRID) [PMID 33961781]; OSBPL5 (BioGRID) [PMID 33961781]; OSBPL8 (BioGRID) [PMID 33961781]; OSMR (BioGRID) [PMID 33961781]; P2RX4 (IntAct/BioGRID) [PMID 26186194, 28514442, 33961781]; PCDHGC4 (BioGRID) [PMID 33961781]; PCNX3 (BioGRID) [PMID 33961781]; PDE3B (BioGRID) [PMID 33961781]; PDZD8 (BioGRID) [PMID 33961781]; PIGA (IntAct/BioGRID/HPRD) [PMID 8900170, 9463366, 10944123, 16162815, 33961781]; PIGC (IntAct/HPRD) [PMID 9463366, 16162815]; PIGP (IntAct/BioGRID/HPRD) [PMID 16162815, 28514442, 33961781]; PIGQ (IntAct/BioGRID/HPRD) [PMID 9463366, 16162815, 33961781]; PKD2 (BioGRID) [PMID 33961781]; PKMYT1 (BioGRID) [PMID 33961781]; PLXNB2 (BioGRID) [PMID 33961781]; POM121 (BioGRID) [PMID 33961781]; POM121C (BioGRID) [PMID 33961781]; POR (BioGRID) [PMID 33961781].
PIGH interacts with PPP1R15B (BioGRID) [PMID 33961781]; PREB (BioGRID) [PMID 33961781]; PRKAR1B (BioGRID) [PMID 33961781]; PTGDS (BioGRID) [PMID 33961781]; PTPN1 (BioGRID) [PMID 33961781]; RAB38 (BioGRID) [PMID 33961781]; RDH10 (BioGRID) [PMID 33961781]; RDH11 (BioGRID) [PMID 33961781]; RETSAT (BioGRID) [PMID 33961781]; RHBDF2 (BioGRID) [PMID 33961781]; RHOBTB3 (BioGRID) [PMID 33961781]; RINT1 (BioGRID) [PMID 33961781]; RMDN3 (BioGRID) [PMID 33961781]; RNF185 (BioGRID) [PMID 33961781]; SACM1L (BioGRID) [PMID 33961781]; SEC63 (BioGRID) [PMID 33961781]; SGPL1 (BioGRID) [PMID 33961781]; SLC12A2 (BioGRID) [PMID 33961781]; SLC12A4 (BioGRID) [PMID 33961781]; SLC12A6 (BioGRID) [PMID 33961781]; SLC12A7 (BioGRID) [PMID 33961781]; SLC27A1 (BioGRID) [PMID 33961781]; SLC27A2 (BioGRID) [PMID 33961781]; SLC27A3 (BioGRID) [PMID 33961781]; SLC27A4 (BioGRID) [PMID 33961781].
PIGH interacts with SLC27A6 (BioGRID) [PMID 33961781]; SLC30A6 (BioGRID) [PMID 33961781]; SMPD4 (BioGRID) [PMID 33961781]; SNX14 (BioGRID) [PMID 33961781]; SPTLC2 (BioGRID) [PMID 33961781]; SQLE (BioGRID) [PMID 33961781]; SREBF1 (BioGRID) [PMID 33961781]; SREBF2 (BioGRID) [PMID 33961781]; STIM1 (BioGRID) [PMID 33961781]; STIM2 (BioGRID) [PMID 33961781]; STOM (BioGRID) [PMID 33961781]; STX5 (BioGRID) [PMID 33961781]; SUN1 (BioGRID) [PMID 33961781]; SUN2 (BioGRID) [PMID 33961781]; TAP1 (BioGRID) [PMID 33961781]; TAP2 (BioGRID) [PMID 33961781]; TBL2 (BioGRID) [PMID 33961781]; TEX264 (BioGRID) [PMID 33961781]; THEM6 (BioGRID) [PMID 33961781]; TLR3 (BioGRID) [PMID 33961781]; TMC6 (BioGRID) [PMID 33961781]; TMEM131L (BioGRID) [PMID 33961781]; TMEM200A (BioGRID) [PMID 33961781]; TMEM201 (BioGRID) [PMID 33961781]; TMEM63B (BioGRID) [PMID 33961781].
PIGH interacts with TMEM63C (BioGRID) [PMID 33961781]; TNFRSF10A (BioGRID) [PMID 33961781]; TRIP11 (BioGRID) [PMID 33961781]; TYW1 (BioGRID) [PMID 33961781]; UBAC2 (BioGRID) [PMID 33961781]; UFL1 (BioGRID) [PMID 33961781]; VKORC1 (BioGRID) [PMID 21103663]; VRK2 (BioGRID) [PMID 33961781]; ZDHHC13 (BioGRID) [PMID 33961781].
PIGH is in a complex with DPM2 (IntAct) [PMID 10944123, 14681455, 16162815, 32156170]; PIGA (IntAct/CORUM) [PMID 9463366, 10944123, 14681455, 16162815, 32156170]; PIGC (IntAct/CORUM) [PMID 9463366, 10944123, 14681455, 16162815, 32156170]; PIGP (IntAct) [PMID 10944123, 14681455, 16162815, 32156170]; PIGQ (IntAct/CORUM) [PMID 9463366, 10944123, 14681455, 16162815, 32156170]; PIGY (IntAct) [PMID 10944123, 14681455, 16162815, 32156170].